GO term: acetaldehyde dehydrogenase (NAD+) activity
Species: Schizosaccharomyces pombe
Database: Gene Ontology annotations
Description: Catalysis of the reaction: acetaldehyde + NAD+ + H2O = acetate + NADH + 2 H+.
Identifier: GO:0140087
Parent terms: is a aldehyde dehydrogenase (NAD+) activity
Aspect: molecular function
Evidence codes: ISO sequence orthology

Genes annotated directly (1):
- atd1 (aldehyde dehydrogenase): enables, ISO
